Organism: Homo sapiens
Source: Enrichr library CCLE Proteomics 2020
Set type: proteins with high abundance in a cell line or tissue by mass spectrometry
Resource: https://portals.broadinstitute.org/ccle

Genes (584):
ABCB6 ABCB7 ABCC1 ABCC10 ABCC2 ABCC5 ABCG2 ABHD12 ABHD15 ACOT13 ACTN3 ACTR8 ACVR1 ADAR ADCK2 ADCY7 ADD2 ADH7 ADM ADPGK AGK AGPS AKR1B10 AKR1B15 ALG3
ANKRD24 ANXA10 APMAP APOC1 APTX AQP3 AQR ARHGAP11A ARHGAP19 ARHGEF39 ARX ASB7 ASPH ASPM ATL1 ATL2 ATP10A ATP2A2 ATP7A AURKB B3GALNT2 B4GALT1 BAG2 BARD1 BAZ1A
BAZ1B BAZ2A BAZ2B BCAP31 BCS1L BUD31 C15orf61 C1R C1S CABLES2 CASP8AP2 CAV2 CCNK CCNL1 CD276 CD36 CDC42 CDK19 CDK9 CDYL CEBPD CEBPZ CENPB CENPI CENPL
CENPN CENPP CENPT CENPU CES1 CFAP20 CGA CGRRF1 CHD2 CHD3 CHD4 CHD5 CHD6 CHST14 CLCN2 CLDND1 CLK2 CLK3 CLMB CLN8 CMAS CNNM1 COA1 COL7A1 CPSF1
CPSF2 CPSF3 CRNKL1 CS CSGALNACT1 CSNK2A1 CSNK2A2 CTDNEP1 CTDSPL2 CTNNBL1 CTR9 CUX1 CWC22 CYP4F11 DAD1 DAGLA DAPK2 DARS2 DCHS2 DCLRE1B DDX10 DDX18 DDX21 DDX23 DDX39B
DDX41 DDX43 DDX47 DDX49 DDX50 DDX56 DEGS1 DEK DHCR7 DHODH DHRS7 DHX8 DHX9 DKC1 DNAH11 DNAH3 DNAJB12 DNAJC14 DROSHA DSG3 DUOX1 DUSP11 E2F6 EED EFNA1
EFTUD2 EIF4A3 EMC6 EMC7 EMD EME1 EML1 ENC1 EP400 EPHA8 EPHX1 ERG28 ERLIN1 ERO1A ESCO1 ETFB FADS1 FAM186A FAM20B FAM219A FAM3A FAN1 FANCF FANCI FASTKD3
FASTKD5 FBL FBLL1 FCF1 FECH FLOT1 FLOT2 FLVCR1 G6PD GALNT1 GALNT14 GCLM GGT6 GHITM GLA GNA15 GNAI1 GNAS GOLT1B GON4L GPAA1 GPC1 GRM5 GTF2I GTF3C1
GTF3C2 H1-10 H2AC18 H2AX H2AZ2 H2BC1 H2BC11 H2BC14 H3C1 H3C15 H4C1 HACD3 HASPIN HEATR1 HEPH HERPUD2 HLA-A HMOX1 HNRNPR HRC HS6ST2 HSD17B7 IDH3B IDH3G IFI16
IGF1R IMP3 IMP4 INTS1 INTS10 INTS11 INTS13 INTS14 INTS15 INTS2 INTS3 INTS4 INTS5 INTS6 INTS7 INTS8 INTS9 ISG20L2 ITGB3BP KAT2A KDM1A KDM5A KIDINS220 KIF14 KIF20A
KIF21B KIF23 KIF4A KIF4B KLHL20 KLHL7 KMT2C KRTCAP3 L2HGDH LAMA2 LAMP2 LDOC1 LEMD3 LENG8 LMBR1 LNX1 LPCAT3 LPCAT4 LRWD1 MAGOHB MANBAL MARCHF6 MAU2 MBTPS2 MDGA1
MED12 MED14 MED17 MED23 MED24 MED27 MED31 MEST METTL18 MFF MFN1 MIS12 MISO1 MKRN3 MLF2 MMGT1 MMS22L MORF4L2 MPZL1 MR1 MSANTD3 MSMO1 MTA2 MTA3 MTBP
MUCL3 MYBBP1A MYORG NAALAD2 NALCN NAMPT NCAPG2 NCBP1 NEMP2 NFE2L2 NGDN NIP7 NIPAL1 NIPBL NKD1 NKRF NLGN1 NLN NOM1 NOMO1 NOP10 NOP2 NOP56 NOP58 NOX5
NPR3 NR0B1 NRDE2 NSDHL NSMCE1 NSMCE4A NSUN2 NSUN5 NUDT19 NUP155 NUP188 NUP205 NUP85 OPA1 ORC3 ORC5 ORMDL2 PAK6 PAPOLG PAQR4 PARL PAXIP1 PCED1B PDIA3 PDIA4
PDILT PDS5A PEDS1 PELP1 PEMT PGAP4 PGRMC1 PHF1 PHF2 PIGK PIGM PIGO PIGX PLEKHG5 PLRG1 PLTP POGK POLE POLE2 POMT2 POP5 PORCN POTEI PPP1R26 PPWD1
PRDM15 PRKDC PRLR PRPF3 PRPF6 PRPF8 PRSS21 PTBP3 PTPRA RAB5IF RAD21 RAD51B RAD51D RAP2A RAP2B RAP2C RBM45 RBMX2 RBMXL2 RCE1 RCOR1 RET RFC3 RGS20 RHBDL2
RIF1 RMDN3 RNLS RPL7L1 RPP30 RRP36 RSBN1L RXYLT1 SBNO2 SCPEP1 SEC11A SEC62 SEL1L3 SEMA3D SEMA4A SEMA5B SENP1 SENP2 SERPINB13 SERPINB9 SETBP1 SF3B1 SF3B3 SGPL1 SGPP1
SGSM2 SHMT2 SIGMAR1 SIN3A SINHCAF SIRT7 SLC10A7 SLC12A6 SLC23A2 SLC25A31 SLC25A5 SLC29A1 SLC2A1 SLC33A2 SLC35B4 SLC36A1 SLC38A9 SLC3A2 SLC44A1 SLC4A11 SLC6A6 SLC71A2 SLC7A5 SLCO3A1 SMARCA1
SMARCA4 SMARCA5 SMARCD1 SMARCD2 SMC1A SMC1B SMC3 SMC5 SMOC2 SMPD4 SMU1 SNRNP200 SNRPA1 SNRPB2 SNRPD1 SNRPD2 SNRPE SOX3 SP140L SPCS3 SPIN1 SQLE SRBD1 SRD5A1 SRP14
SRXN1 SSRP1 STAG2 STEAP2 STEAP4 STOML1 STOML2 STT3A STX17 STX6 SUPT16H SYMPK SYNE2 SYPL1 TAF1 TAF1B TAF1C TAF2 TAF6 TAF8 TAFAZZIN TAPBPL TASP1 TBC1D14 TBC1D8
TBL2 TBP TDRKH TEX10 TFRC THAP1 THOC1 THOC2 THOC5 TIGD1 TIGD5 TM9SF1 TMBIM6 TMCO1 TMCO6 TMEM120A TMEM120B TMEM184A TMEM209 TMEM223 TMEM33 TMEM41A TMEM41B TMEM87A TMEM97
TMPPE TMTC3 TMUB1 TOP1 TOP1MT TOP2A TOPORS TOR1AIP1 TOR3A TPST1 TRIM4 TRMT1L TRMT2B TRMT6 TRMT61A TRPC1 TRRAP TSPAN7 TTBK1 U2SURP UCHL1 UGGT1 UGT2B4 ULK1 UPK3BL1
USP28 USP39 USP46 UTP18 UTP25 VCP VIRMA VKORC1L1 VMA21 VRK2 VSIG2 WDR18 WDR43 WDR76 XAB2 XIRP1 XPR1 XRN2 YY1AP1 ZBED6 ZBTB9 ZCRB1 ZFP64 ZFR ZIC2
ZMYM3 ZMYND11 ZNF22 ZNF28 ZNF280C ZNF451 ZNF460 ZNF592 ZSCAN21

Gene set: LUDLU1 LUNG TenPx09
